Organism: Homo sapiens
Source: ChEA3, Enrichr query co-occurrence library
Content: the 300 genes that most often appear with the factor in gene lists submitted for enrichment analysis

Co-occurring genes (299):
VIM, MEF2C, DLEC1, DDR2, TCF7L2, NCOA3, PXDN, JUN, ETS1, EGR1, CD44, FN1, THBS1, NRP1, CELF2, AHNAK, VCAN, BHLHE40, ABCA1, FOS, DPYSL2, ZEB1, DAB2, CXCR4, MARCKS,
HOOK2, SGK1, FBN1, KLF6, ANXA1, PXMP2, DUSP12, ID2, SPARC, FYN, DOCK10, TGFBR2, MAF, COL3A1, TXNIP, EBF1, PIK3R1, C1D, CCND2, DUSP6, TRPS1, NFIA, BTG2, CDKN1A, NELL2,
TIMP2, GAS7, TIMP3, NFIB, IGFBP5, LPAR1, HHAT, ZFP36L1, COL1A2, SMIM29, TRAF3, LGALS1, RUNX1, CXCL12, TGFBI, KLF4, RGS2, PDGFRA, WIPF1, KCTD12, CYP1B1, DCN, MEIS2, MAP1B, RHOB,
PLPP3, MAFB, CDH11, PRDM1, PDE4B, PRNP, CAV1, GSN, ATF3, COL1A1, TNS1, LHFPL6, PLPPR3, AKAP12, TGFBR3, NCAM1, RORA, PTPRC, TNC, CXCL10, COL4A1, FGFR1, BASP1, SIRPA, CITED2,
ANXA2, ITM2C, CSF1R, NR4A2, COL5A1, EMP3, NR2F2, PLEK, MBNL1, ARID5B, CALD1, MMP2, RBMS3, LAPTM5, SERPINB8, FOSL2, ITGB2, AXL, ADAMTS1, JAG1, TNS3, BTG1, LPP, FSTL1, CTSS,
IGFBP7, LRIG1, EMP1, TNFAIP3, SOX4, ZBTB20, BCL6, PDGFRB, GNG2, COL5A2, ITGA4, RAB31, CTSC, DST, FLI1, CDK6, ANTXR2, CFH, SOCS3, TUBA1A, PLXNC1, SERPINE2, MSN, RGL1, FOXP1,
COL4A2, MYLK, FRMD4A, NDRG1, CADM1, SLIT2, SRGN, ENPP2, AKT3, PTGS2, S1PR1, VEGFA, AURKB, ALCAM, CCN2, NID1, MYC, LTBP1, RUNX2, JUNB, FCER1G, VCAM1, HMOX1, ZFP36, FLNA,
KLF9, IL6ST, PCDH7, PALLD, ARL4C, FAT4, GJA1, PTPRD, RASSF2, EDNRB, COL6A3, MEIS1, DPYSL3, PTP4A3, NR3C1, TGM2, TOX4, MRTFA, EPHA4, RUNX1T1, DDIT4, MTSS1, SERPINF1, BCL2, APP,
IGFBP4, ZFP36L2, EGR2, CEBPB, CCN1, PLXDC2, CXXC1, CDH2, ACTA2, IFITM3, SLC2A3, IRS2, PRKCB, CTSB, EPAS1, LPL, CD74, APOE, CCND1, FNDC3B, BCL11A, SEMA3C, ANK2, ID3, IGF1,
ZFHX3, ATP2B4, PRKCSH, NIBAN1, RND3, CLIC4, MTCH1, PBX1, HOOK3, CCDC80, NOTCH2, NAV2, FYB1, NAV1, TINAGL1, ZCCHC24, LHFPL2, PREX1, FGL2, MITF, CREB5, LGALS3, DOCK4, PDPK1, CHST11,
THBS2, CSF1, TLE4, GLUL, PRRX1, IGFBP3, S100A4, HEG1, GASK1B, HDAC9, PRKCA, TGFB2, SYNE1, CYRIA, TPM1, RIN2, SULF2, ATP2B1, SASH1, CRIM1, LOX, RBMS1, SLC8A1, S100A6, SLIT1,
MYOF, FILIP1L, CD36, ENC1, ATXN1, TYROBP, B2M, ACTB, NEDD9, LAMA4, SATB1, PTPRE, GPNMB, ST8SIA4, PLXND1, NOTCH1, MPEG1, LEF1, ITPR1, FLRT2, NR2F1, TNFRSF1B, LAMC1, SEMA6D

Transcription factor: ZEB2 (zinc finger E-box binding homeobox 2)
